Organism: Homo sapiens
Source: Harmonizome dataset DisGeNET Gene-Disease Associations
Set type: disease
Association: gene-disease associations curated from genetic association studies
Measurement: genetic association by data aggregation from genome-wide association and other genetic association studies

Genes (126):
NDC80 CD274 RRAS2 FUS MED12 ZEB1 RASSF1 PLAG1 MVP SLC29A1 SCN1A MYLK2 COIL VEGFA E2F1 PGR TP53 CDO1 SNAI2 MYOCD CALD1 DDIT3 EWSR1 TRIM63 VCAN
SLC25A11 TERT MBD1 GGTLC3 LATS1 AXL FOLH1 DHCR24 HIF1A CCDC6 COL1A1 NTRK1 GGT1 GADL1 KRAS LEF1 DAP SRF TP73 MYLK MYC MRC1 ZNF250 PNPLA2 STAT3
SMARCB1 TOP2A ROR2 ACVRL1 NPAS2 HDAC9 HHAT RCBTB1 ACTB SOCS3 USP18 PDGFRA PPP1R12A CETN1 NKX2-5 TNS1 SLPI LMOD1 PIK3CD DPEP1 ZEB2 BCL2 CDH1 IGF2 KIT
INSRR TP63 SERPINE1 ZNF281 IL1R1 WDR20 DES SMARCAD1 UBASH3A PDGFB CD34 GADD45B CDH2 HMGA2 MDM2 ESR1 BRCA1 ALK CDK8 ATM PCP4 SETMAR CSF1 PIK3CG PDCD4
TYRO3 SP3 AZIN2 VIM AKT1 CXCL8 TOPBP1 CDKN2A PEG10 AGTR2 RTL1 FH PIK3CA PTEN ARL4C F3 TP53BP1 NACC1 ELN MET WDR48 VDR CD163 BGN PIK3CB
MYLK3

Gene set: Childhood Leiomyosarcoma
Link: https://www.disgenet.org/browser/0/1/0/C0279986
